# PMC7299312-pgen.1008601.s017.xlsx-Normal DM DE association-Unnamed 7 DMPK

Organism: Homo sapiens
Source: Enrichr library Rummagene kinases
Set type: gene sets mined from supplementary tables of open-access papers
Resource: https://rummagene.com/

Genes (71):
ABCB1, ABCB4, ABI3BP, ADCY2, ADGRD1, ANKS1B, ARB2A, ASPN, BMPR1A, BUB3, C2CD5, CASP1, CLCN3, COA5, COL14A1, CPLANE1, CPLX2, CUL4A, CXCL1, CXCL2, CXCL3, DST, DYNC1I1, ELAPOR2, FAM47A,
FAM47B, FAM47C, FAM47DP, FBXO22, FNIP2, GPM6A, HNRNPA2B1, HNRNPD, ICA1L, IQCH, KDM5A, KLHDC7A, KRT222, MAGI2, MAN2A1, MAP2, MBD1, MED13L, MID2, MIGA1, NFIC, NHLRC2, NPY2R, PCDHA6, PCDHA8,
PRDM2, REV3L, RFC1, RGS21, SEC24D, SH2D1A, SLC17A3, SLC44A5, SMARCA5, SPPL3, SRSF8, SSR3, TTC17, TUBA1B, TXK, UBE3D, UBN2, USH2A, UXS1, ZMYND11, ZNF608

Study: PMC7299312
